Organism: Arabidopsis thaliana
Source: Gene Ontology annotations
Aspect: biological process
Evidence codes: IBA biological aspect of ancestor; ISS sequence or structural similarity

Genes annotated directly (1):
- AT5G40530 (S-adenosyl-L-methionine-dependent methyltransferases superfamily protein): involved in, ISS; IBA

GO term: rDNA heterochromatin formation
The formation of heterochromatin at ribosomal DNA, characterized by the modified histone H3K9me3.
Identifier: GO:0000183
Synonyms: rDNA heterochromatin assembly
Parent terms: is a facultative heterochromatin formation; part of nucleolar chromatin organization
